ULK3 (unc-51 like kinase 3)
Homo sapiens, KEA3, ARCHS4.coexp library

Content: genes co-expressed with the kinase across public RNA-seq samples

Co-expressed genes (300):
LMTK1 CCNL2 ACADVL CHMP1A HMG20B KMT2B MAP3K11 REXO1 FBXO41 INTS11 TEPSIN KLC2 RGL2 MAN2A2 ZNF692 ESRRA PPP1R9B NDOR1 ATN1 FAM193B PTPA TMEM63A CC2D1A INF2 CENPT
NAPA RAVER1 WASH6P DENND4B MFNG TYK2 MROH1 NUMA1 GLI4 GRAMD4 DGKQ GIT1 TRMT1 SMARCD2 HSF1 PEX6 ABHD17A NELFB SLC38A10 ZDHHC8 SLC2A4RG STMN3 CHTF18 FBRS RHPN1
DUS1L TLE5 TMEM129 KLHDC3 RXRB ZNF316 MED15 MIB2 ZMIZ2 SHARPIN DNM2 TMUB1 SSH3 CCAR2 CLPTM1 MAZ NEURL4 ATP2A3 NAPRT ARHGAP4 SPOCK2 TMEM259 KCNAB2 SCYL1 ZFP36L2
UNC13D TMEM94 NPDC1 POLRMT CAMTA2 ACAP1 SH3GLB2 PIGQ SF3A2 SDF4 ZFTRAF1 DGCR2 PLCG1 RAB11B NUCB1 CDIPT RASAL3 BTBD2 ATXN2L LDB1 TSPAN32 ATP13A2 PARP10 CTBP1 AP1G2
PFKL ZER1 MAF1 CSNK1G2 NOXA1 TUBGCP6 PPP6R1 SH2B1 TPRN AKAP8L LIMD2 STK11 SGSM2 RPS2P5 SCAMP2 NBEAL2 SNRNP70 TNK2 TSC22D4 INO80E GDI1 SF1 TMC8 TELO2 USP19
VPS51 HGS DVL1 SBF1 MAN2C1 TAOK2 SCRIB ANO9 SLC25A29 MLLT6 PKN1 ATP13A1 LMF2 TRABD HSF4 PPP6R2 TOM1L2 PTK2B LLGL2 RNF126 PNPLA7 TMC6 CAPN15 PPP1R12C MXD4
INPPL1 RNF166 CALM3 PCED1A HIP1R MICALL2 CLASRP ITPK1 MICAL1 ABCA2 SGSM3 ULK1 DPP7 VAMP2 GSK3A GRINA EME2 ACTR1B PIEZO1 ARHGAP45 RALGDS ENGASE MYO15B CDK10 TBC1D10C
TNFRSF14 ZC3H3 ANAPC2 SYTL1 CPSF1 ACADS ARFGAP1 MZF1 UBA7 ARL6IP4 PITPNM1 EDC4 CBX7 WASH2P FASTK TPCN1 TBC1D9B TSC2 CAMKK2 MLPH PLA2G6 ENTPD6 NISCH ARHGEF1 B4GALNT4
ZNF512B ACAP3 CDC37 HID1 GIGYF1 MINK1 MBOAT7 FBRSL1 RHOT2 KDM5C PI4KA TCIRG1 ZNF865 SYMPK SSBP4 GAK ZBTB7B CPTP FBXW5 WDR6 SRRM2 GRK2 MEN1 MIGA2 UBTF
CARMIL2 AKT1 SIPA1 LENG8 AP5Z1 CLSTN3 MAPK8IP3 DGAT1 PLEKHM2 INTS1 SCAF1 NHERF1 CDK5RAP3 XAB2 SLC75A1 DGKZ RGS11 IGSF8 RAPGEFL1 NPEPL1 RNF167 USP20 SMG5 IDUA RNF220
OGFR PILRB AKAP17A SYNGR1 NOP53 RALY PPP1R16A LZTR1 PPFIA3 MARK2 SUN2 GNB2 LRCH4 SPSB3 TMEM175 WDTC1 CPNE6 DCAF15 ABR MACROH2A1 PKD1P1 EVL TAF1C ARRDC1 FAAP100
KAT2A FAM53B PCNX3 PKD1 CLUH REPIN1 AUP1 UBALD1 STUB1 D2HGDH DNAJB2 PGGHG ELMO3 MOGS USF2 CIRBP CLCN7 EML3 MTA1 GTPBP6 HDAC10 KIFC2 ATXN7L3 OSBPL7 CEP170B
